PD169146
Homo sapiens, Probes & Drugs

Targets (4):
- ADORA1 (adenosine A1 receptor): covalent; biochemical pActivity 7.14; cellular pActivity 7.14
- ADORA2A (adenosine A2a receptor): cellular pActivity 6.19
- ADORA2B (adenosine A2b receptor): cellular pActivity 6.15
- ADORA3 (adenosine A3 receptor): cellular pActivity 6.46
